GO term: anther wall tapetum development
Species: Arabidopsis thaliana
Database: Gene Ontology annotations
Description: The process whose specific outcome is the progression of the anther wall tapetum over time, from its formation to the mature structure.
Identifier: GO:0048658
Parent terms: is a developmental process involved in reproduction; is a plant gross anatomical part developmental process; part of anther development
Child terms with annotated genes: anther wall tapetum morphogenesis (8)
Aspect: biological process
Evidence codes: IBA biological aspect of ancestor; IEA electronic annotation; IGI genetic interaction; IMP mutant phenotype

Genes annotated directly (17):
- AT4G01810 (Sec23/Sec24 protein transport family protein): acts upstream of or within, IMP PMID:29390074
- AT1G06170 (basic helix-loop-helix (bHLH) DNA-binding superfamily protein): acts upstream of or within, IGI with AT2G31210, AT2G31220 PMID:26216374 | involved in, IEA; IBA
- AT1G44970 (Peroxidase superfamily protein): acts upstream of or within, IGI with AT4G16270 PMID:30886127 | involved in, IBA
- AT2G31215 (basic helix-loop-helix (bHLH) DNA-binding superfamily protein): involved in, IEA; IBA
- AT4G16270 (peroxidase superfamily protein): acts upstream of or within, IGI with AT1G44970 PMID:30886127
- AT2G27460 (sec23/sec24 transport family protein): acts upstream of or within, IMP PMID:29390074
- AT2G31210 (basic helix-loop-helix (bHLH) DNA-binding superfamily protein): acts upstream of or within, IGI with AT1G06170, AT2G31220 PMID:26216374 | involved in, IEA; IBA
- RMF (reduced male fertility): acts upstream of or within, IMP PMID:20458496
- DYT1 (basic helix-loop-helix (bHLH) DNA-binding superfamily protein): acts upstream of or within, IMP PMID:16831835; IMP PMID:25284309
- CEP1 (Cysteine proteinases superfamily protein): acts upstream of or within, IMP PMID:25035401
- TDF1 (Duplicated homeodomain-like superfamily protein): acts upstream of or within, IMP PMID:18397379 | involved in, IMP PMID:21957980; IEA
- MYB80 (myb domain protein 103): acts upstream of or within, IMP PMID:17727613; IGI with AMS PMID:30018171 | involved in, IBA; IEA
- AT1G34640 (peptidase): involved in, IEA; IBA
- GAPCP-1 (glyceraldehyde-3-phosphate dehydrogenase of plastid 1): acts upstream of or within, IMP PMID:20107025
- AT2G31220 (basic helix-loop-helix (bHLH) DNA-binding superfamily protein): acts upstream of or within, IGI with AT1G06170, AT2G31210 PMID:26216374 | involved in, IEA; IBA
- PUB4 (RING/U-box superfamily protein with ARM repeat domain-containing protein): acts upstream of or within, IMP PMID:23398263
- AMS (basic helix-loop-helix (bHLH) DNA-binding superfamily protein): acts upstream of or within, IMP PMID:20118226

Further genes annotated to more specific terms (8):
- BRI1 (Leucine-rich receptor-like protein kinase family protein)
- CPD (Cytochrome P450 superfamily protein)
- EMS1 (Leucine-rich repeat transmembrane protein kinase)
- GRP17 (glycine rich protein 17)
- GRP19 (glycine-rich protein 19)
- MS1 (RING/FYVE/PHD zinc finger superfamily protein)
- MYB33 (myb domain protein 33)
- MYB65 (myb domain protein 65)
